# Triphalangeal Thumb

Organism: Homo sapiens
Source: Harmonizome dataset DisGeNET Gene-Disease Associations
Set type: disease
Association: gene-disease associations curated from genetic association studies
Measurement: genetic association by data aggregation from genome-wide association and other genetic association studies

A thumb with three phalanges in a single, proximo-distal axis. Thus, this term applies if the thumb has an accessory phalanx, leading to a digit like appearance of the thumb. (Human Phenotype Ontology, HP_0001199)

Genes (54):
- SRCAP (Snf2 related CREBBP activator protein)
- FGFR3 (fibroblast growth factor receptor 3)
- MAFB (MAF bZIP transcription factor B)
- GLI3 (GLI family zinc finger 3)
- MAD2L2 (mitotic arrest deficient 2 like 2)
- LMBR1 (limb development membrane protein 1)
- ATP6V1B2 (ATPase H+ transporting V1 subunit B2)
- RPS19 (ribosomal protein S19)
- FGFR2 (fibroblast growth factor receptor 2)
- BRCA1 (BRCA1 DNA repair associated)
- SUFU (SUFU negative regulator of hedgehog signaling)
- SF3B4 (splicing factor 3b subunit 4)
- SHH (sonic hedgehog signaling molecule)
- ERCC4 (ERCC excision repair 4, endonuclease catalytic subunit)
- CHN1 (chimerin 1)
- KIF7 (kinesin family member 7)
- SALL4 (spalt like transcription factor 4)
- RPL15 (ribosomal protein L15)
- RAD51C (RAD51 paralog C)
- FANCE (FA complementation group E)
- GLI2 (GLI family zinc finger 2)
- BRIP1 (BRCA1 interacting DNA helicase 1)
- HOXA13 (homeobox A13)
- FANCA (FA complementation group A)
- HOXD13 (homeobox D13)
- SLX4 (SLX4 structure-specific endonuclease subunit)
- XRCC2 (X-ray repair cross complementing 2)
- TWIST1 (twist family bHLH transcription factor 1)
- IL1B (interleukin 1 beta)
- UMOD (uromodulin)
- FANCI (FA complementation group I)
- SPP1 (secreted phosphoprotein 1)
- FANCM (FA complementation group M)
- FANCG (FA complementation group G)
- TBX5 (T-box transcription factor 5)
- TBC1D24 (TBC1 domain family member 24)
- FANCL (FA complementation group L)
- BRCA2 (BRCA2 DNA repair associated)
- TP63 (tumor protein p63)
- FANCD2 (FA complementation group D2)
- RFWD3 (ring finger and WD repeat domain 3)
- SALL1 (spalt like transcription factor 1)
- FANCB (FA complementation group B)
- FANCF (FA complementation group F)
- PALB2 (partner and localizer of BRCA2)
- RAD51 (RAD51 recombinase)
- RPL11 (ribosomal protein L11)
- COL25A1 (collagen type XXV alpha 1 chain)
- TNF (tumor necrosis factor)
- TNFRSF11B (TNF receptor superfamily member 11b)
- DACT1 (dishevelled binding antagonist of beta catenin 1)
- PDSS1 (decaprenyl diphosphate synthase subunit 1)
- UBE2T (ubiquitin conjugating enzyme E2 T)
- FANCC (FA complementation group C)

Link: https://www.disgenet.org/browser/0/1/0/C0241397
